Disease: adenocarcinoma
Species: Danio rerio
Database: Alliance of Genome Resources disease annotations
Description: A carcinoma that has material basis in abnormally proliferating cells, derives from epithelial cells, which originate in glandular tissue.
Identifier: DOID:299
Synonyms: adenocarcinomas; basal cell adenocarcinoma; basal cell adenocarcinomas; oxyphilic adenocarcinoma; oxyphilic adenocarcinomas
Parent terms: is a carcinoma
Child terms with annotated genes: colorectal adenocarcinoma (153); large intestine adenocarcinoma (82); breast lobular carcinoma (14); thyroid gland adenocarcinoma (49); pancreatic endocrine carcinoma (11); prostate adenocarcinoma (48); endometrial adenocarcinoma (29); acinar cell carcinoma (3); mucinous adenocarcinoma (5); cystadenocarcinoma (7); papillary adenocarcinoma (42); cutaneous Paget's disease (1); breast adenocarcinoma (10); signet ring cell adenocarcinoma (3); gallbladder adenocarcinoma (5); choriocarcinoma (13); cervical adenocarcinoma (4); ovary adenocarcinoma (4); gastric adenocarcinoma (63); lung adenocarcinoma (200); adrenocortical carcinoma (1); pancreatic adenocarcinoma (80); renal cell carcinoma (288); clear cell adenocarcinoma (3); adenosquamous carcinoma (5); bile duct adenocarcinoma (164); small intestine adenocarcinoma (5); esophagus adenocarcinoma (47); tubular adenocarcinoma (4); nasal cavity adenocarcinoma (1); adenocarcinoma in situ (1); hepatocellular carcinoma (594); Ductal Carcinoma (273)
Further genes annotated only to more specific terms: 1176
Evidence codes: IEA electronic annotation

Associated genes (54):
- angpt2a (angiopoietin 2a): marker via orthology, IEA based on Angpt2 (Rno)
- apc (APC regulator of WNT signaling pathway): implicated via orthology, IEA based on APC (Hsa)
- ctns (cystinosin, lysosomal cystine transporter): implicated via orthology, IEA based on ERS1 (Sce)
- eno2 (enolase 2): marker via orthology, IEA based on ENO2 (Hsa)
- eslec (eosinophil lineage-specific marker): implicated via orthology, IEA based on REG1A (Hsa)
- gstm.1 (glutathione S-transferase mu, tandem duplicate 1): marker via orthology, IEA based on GSTM1 (Hsa)
- gstm.2 (glutathione S-transferase mu tandem duplicate 2): marker via orthology, IEA based on GSTM1 (Hsa)
- hmox1a (heme oxygenase 1a): implicated via orthology, IEA based on HMOX1 (Hsa)
- hmox1b (heme oxygenase 1b): implicated via orthology, IEA based on HMOX1 (Hsa)
- hrasa (HRas proto-oncogene, GTPase a): implicated via orthology, IEA based on Ras85D (Dme)
- hrasb (HRas proto-oncogene, GTPase b): implicated via orthology, IEA based on Ras85D (Dme)
- hsp90aa1.1 (heat shock protein 90 alpha family class A member 1, tandem duplicate 1): implicated via orthology, IEA based on Hsp90aa1 (Rno)
- hsp90aa1.2 (heat shock protein 90 alpha family class A member 1, tandem duplicate 2): implicated via orthology, IEA based on Hsp90aa1 (Rno)
- lectin (lectin): implicated via orthology, IEA based on REG1A (Hsa)
- llgl1 (LLGL scribble cell polarity complex component 1): implicated via orthology, IEA based on l(2)gl (Dme)
- llgl2 (LLGL scribble cell polarity complex component 2): implicated via orthology, IEA based on l(2)gl (Dme)
- lta4h (leukotriene A4 hydrolase): marker via orthology, IEA based on Lta4h (Rno)
- men1 (multiple endocrine neoplasia I): implicated via orthology, IEA based on MEN1 (Hsa)
- mgmt (O-6-methylguanine-DNA methyltransferase): implicated via orthology, IEA based on MGMT (Hsa)
- nap1l1 (nucleosome assembly protein 1-like 1): marker via orthology, IEA based on NAP1L1 (Hsa)
- notch1a (notch receptor 1a): implicated via orthology, IEA based on N (Dme)
- notch1b (notch receptor 1b): implicated via orthology, IEA based on N (Dme)
- notch3 (notch receptor 3): implicated via orthology, IEA based on N (Dme)
- nras (NRAS proto-oncogene, GTPase): implicated via orthology, IEA based on Ras85D (Dme)
- ptgs2a (prostaglandin-endoperoxide synthase 2a): implicated via orthology, IEA based on Ptgs2 (Rno)
- ptgs2b (prostaglandin-endoperoxide synthase 2b): implicated via orthology, IEA based on Ptgs2 (Rno)
- si:ch211-125e6.11 (si:ch211-125e6.11): implicated via orthology, IEA based on REG1A (Hsa)
- si:ch211-125e6.14 (si:ch211-125e6.14): implicated via orthology, IEA based on REG1A (Hsa)
- si:ch211-125e6.5 (si:ch211-125e6.5): implicated via orthology, IEA based on REG1A (Hsa)
- si:dkey-241l7.2 (si:dkey-241l7.2): implicated via orthology, IEA based on REG1A (Hsa)
- si:dkey-241l7.3 (si:dkey-241l7.3): implicated via orthology, IEA based on REG1A (Hsa)
- si:dkey-241l7.4 (si:dkey-241l7.4): implicated via orthology, IEA based on REG1A (Hsa)
- si:dkey-241l7.5 (si:dkey-241l7.5): implicated via orthology, IEA based on REG1A (Hsa)
- si:dkey-241l7.6 (si:dkey-241l7.6): implicated via orthology, IEA based on REG1A (Hsa)
- si:dkey-78a14.4 (si:dkey-78a14.4): implicated via orthology, IEA based on NAT1 (Hsa)
- si:dkey-78a14.5 (si:dkey-78a14.5): implicated via orthology, IEA based on NAT1 (Hsa)
- si:rp71-1f1.5 (si:rp71-1f1.5): implicated via orthology, IEA based on NAT1 (Hsa)
- strap (serine/threonine kinase receptor associated protein): implicated via orthology, IEA based on STRAP (Hsa)
- tnni1a (troponin I type 1a (skeletal, slow)): implicated via orthology, IEA based on wupA (Dme)
- tnni1b (troponin I type 1b (skeletal, slow)): implicated via orthology, IEA based on wupA (Dme)
- tnni1c (troponin I, skeletal, slow c): implicated via orthology, IEA based on wupA (Dme)
- tnni1d (troponin I, skeletal, slow d): implicated via orthology, IEA based on wupA (Dme)
- tnni2a.1 (troponin I type 2a (skeletal, fast), tandem duplicate 1): implicated via orthology, IEA based on wupA (Dme)
- tnni2a.2 (troponin I type 2a (skeletal, fast), tandem duplicate 2): implicated via orthology, IEA based on wupA (Dme)
- tnni2a.3 (troponin I type 2a (skeletal, fast), tandem duplicate 3): implicated via orthology, IEA based on wupA (Dme)
- tnni2a.4 (troponin I type 2a (skeletal, fast), tandem duplicate 4): implicated via orthology, IEA based on wupA (Dme)
- tnni2b.1 (troponin I type 2b (skeletal, fast), tandem duplicate 1): implicated via orthology, IEA based on wupA (Dme)
- tnni2b.2 (troponin I type 2b (skeletal, fast), tandem duplicate 2): implicated via orthology, IEA based on wupA (Dme)
- tnni4b.2 (troponin I4b, tandem duplicate 2): implicated via orthology, IEA based on wupA (Dme)
- tnni4b.3 (troponin I4b, tandem duplicate 3): implicated via orthology, IEA based on wupA (Dme)
- zgc:101040 (zgc:101040): implicated via orthology, IEA based on NAT1 (Hsa)
- zgc:103601 (zgc:103601): implicated via orthology, IEA based on NAT1 (Hsa)
- zgc:172053 (zgc:172053): implicated via orthology, IEA based on REG1A (Hsa)
- zgc:55558 (zgc:55558): implicated via orthology, IEA based on Ras85D (Dme)
